cgr-miR-21
Cricetulus griseus, miRecords validated targets

Validated targets (1):
- Srebf1 (sterol regulatory element binding transcription factor 1): PMID 22022489
